ATAD5 (Homo sapiens): relations recorded in curated interaction databases

ATAD5 interacts with APEX1 (BioGRID) [PMID 34079125]; ASF1A (BioGRID) [PMID 34079125]; BAX (IntAct/BioGRID) [PMID 26496610]; BAZ1B (BioGRID) [PMID 21555454]; BRD2 (BioGRID) [PMID 31753913]; BRD3 (BioGRID) [PMID 30554943, 31753913]; BRD4 (IntAct/BioGRID) [PMID 21555454, 24981860, 30554943, 31753913, 32416067, 33961781]; CA8 (BioGRID) [PMID 33961781]; CBX3 (BioGRID) [PMID 34079125]; CDC14B (IntAct/BioGRID) [PMID 27880917]; CENPA (BioGRID) [PMID 34079125]; CHD3 (BioGRID) [PMID 28977666]; CPVL (BioGRID) [PMID 21555454]; CST1 (BioGRID) [PMID 24981860]; DCAF4 (BioGRID) [PMID 30945288]; DNAJC8 (BioGRID) [PMID 33957083]; ESR1 (IntAct/BioGRID) [PMID 31527615]; ESR2 (BioGRID) [PMID 29509190]; ETV3 (IntAct/BioGRID) [PMID 35140242]; FANCD2 (BioGRID) [PMID 31180492]; H2AC4 (BioGRID) [PMID 27248496]; H2AC8 (BioGRID) [PMID 27248496]; H2BC10 (IntAct/BioGRID) [PMID 25281560, 34079125]; H2BC13 (IntAct/BioGRID) [PMID 30021884]; H2BC14 (IntAct/BioGRID) [PMID 30021884].
ATAD5 interacts with H2BC21 (BioGRID) [PMID 35271311]; H2BC3 (BioGRID) [PMID 27248496]; H2BC4 (IntAct/BioGRID) [PMID 25281560, 34079125]; H2BC6 (IntAct/BioGRID) [PMID 25281560, 34079125]; H2BC7 (IntAct/BioGRID) [PMID 25281560, 34079125]; H2BC8 (IntAct/BioGRID) [PMID 25281560, 34079125]; H3-3A (BioGRID) [PMID 36089195]; H3-3B (BioGRID) [PMID 36089195]; H3-7 (BioGRID) [PMID 30021884]; H3C1 (IntAct/BioGRID) [PMID 25281560, 29568061, 34079125, 36089195]; H3C10 (IntAct/BioGRID) [PMID 25281560, 29568061, 34079125, 36089195]; H3C11 (IntAct/BioGRID) [PMID 25281560, 29568061, 34079125, 36089195]; H3C12 (IntAct/BioGRID) [PMID 25281560, 29568061, 34079125, 36089195]; H3C13 (IntAct) [PMID 30021884]; H3C14 (IntAct) [PMID 30021884]; H3C15 (IntAct) [PMID 30021884]; H3C2 (IntAct/BioGRID) [PMID 25281560, 29568061, 34079125, 36089195]; H3C3 (IntAct/BioGRID) [PMID 25281560, 29568061, 34079125, 36089195]; H3C4 (IntAct/BioGRID) [PMID 25281560, 29568061, 34079125, 36089195]; H3C6 (IntAct/BioGRID) [PMID 25281560, 29568061, 34079125, 36089195]; H3C7 (IntAct/BioGRID) [PMID 25281560, 29568061, 34079125, 36089195]; H3C8 (IntAct/BioGRID) [PMID 25281560, 29568061, 34079125, 36089195]; H4C1 (BioGRID) [PMID 27248496, 30804502]; H4C11 (BioGRID) [PMID 27248496, 30804502]; H4C12 (BioGRID) [PMID 27248496, 30804502].
ATAD5 interacts with H4C13 (BioGRID) [PMID 27248496, 30804502]; H4C14 (BioGRID) [PMID 27248496, 30804502]; H4C15 (BioGRID) [PMID 27248496, 30804502]; H4C16 (BioGRID) [PMID 27248496, 30804502]; H4C2 (BioGRID) [PMID 27248496, 30804502]; H4C3 (BioGRID) [PMID 27248496, 30804502]; H4C4 (BioGRID) [PMID 27248496, 30804502]; H4C5 (BioGRID) [PMID 27248496, 30804502]; H4C6 (BioGRID) [PMID 27248496, 30804502]; H4C8 (BioGRID) [PMID 27248496, 30804502]; H4C9 (BioGRID) [PMID 27248496, 30804502]; HNF4A (BIND) [PMID 14988562]; HNRNPCL2 (BioGRID) [PMID 33961781]; HSCB (IntAct) [PMID 24606901]; KLF16 (IntAct/BioGRID) [PMID 35140242]; KLF9 (IntAct/BioGRID) [PMID 35140242]; MAGEA9 (BioGRID) [PMID 33961781]; MAGEA9B (BioGRID) [PMID 33961781]; MDC1 (IntAct/BioGRID) [PMID 29656893]; MIB1 (BioGRID) [PMID 31462741]; MIS12 (IntAct/BioGRID) [PMID 26496610]; NAA40 (BioGRID) [PMID 33916271]; NIFK (BioGRID) [PMID 34079125]; NOP56 (IntAct/BioGRID) [PMID 26496610]; NR3C1 (BioGRID) [PMID 31182584].
ATAD5 interacts with PARP1 (BioGRID) [PMID 34079125]; PCNA (IntAct/BioGRID) [PMID 20147293, 26496610]; PLEKHA4 (BioGRID) [PMID 31091453]; POLR1E (BioGRID) [PMID 34079125]; POLR1G (BioGRID) [PMID 34079125]; RAD9A (HPRD) [PMID 15983387]; RFC3 (BioGRID) [PMID 24981860, 31160570]; RFC4 (IntAct/BioGRID) [PMID 20147293, 24981860, 28514442, 31160570, 33961781]; RFC5 (IntAct/BioGRID) [PMID 24981860, 28514442, 31160570, 33961781]; RPL31 (BioGRID) [PMID 34079125]; RPS24 (BioGRID) [PMID 34079125]; S100A2 (BioGRID) [PMID 33961781]; S100B (BioGRID) [PMID 33961781]; SMR3B (BioGRID) [PMID 24981860]; SNRNP40 (BioGRID) [PMID 37689310]; SOX2 (IntAct/BioGRID) [PMID 35140242]; STAU1 (BioGRID) [PMID 36232890]; TERF2IP (BioGRID) [PMID 34079125]; TRIM14 (BioGRID) [PMID 29053956]; USP1 (BioGRID) [PMID 20147293, 21555454]; WDR48 (BioGRID) [PMID 20147293, 21896657, 27239033]; ZNF330 (BioGRID) [PMID 34079125].